Organism: Homo sapiens
Source: Enrichr library BioPlex 2017
Set type: proteins that physically interact with the named protein or belong to its complex
Resource: http://bioplex.hms.harvard.edu/

Genes (24):
ACVR2B, FGFR1, MAP4K4, CERK, LGR4, CYB5R1, NAT14, UBR2, ACVR2A, CADM4, LRP10, PTPRF, RELT, ERO1B, RNF149, PTPRS, MAD2L2, NDFIP1, MFAP3, TNFRSF10B, LGALS1, UGCG, EDEM2, BMPR1A

Set: HEPACAM2
